# positive regulation of lymphangiogenesis

Organism: Mus musculus
Source: Gene Ontology annotations
Aspect: biological process
Evidence codes: IDA direct assay

Any process that activates or increases the frequency, rate or extent of lymphangiogenesis.

Genes annotated directly (3):
- Vegfa (vascular endothelial growth factor A): acts upstream of or within, IDA (positively regulates lymphangiogenesis) PMID:20133819
- Ccbe1 (collagen and calcium binding EGF domains 1): involved in, IDA PMID:24552833
- Vegfc (vascular endothelial growth factor C): acts upstream of or within, IDA PMID:20133819 | involved in, IDA PMID:24552833

Identifier: GO:1901492
Synonyms: positive regulation of lymph vessel formation; up regulation of lymph vessel formation; up regulation of lymphangiogenesis; up-regulation of lymph vessel formation; up-regulation of lymphangiogenesis; upregulation of lymph vessel formation
Parent terms: is a positive regulation of developmental process; is a regulation of lymphangiogenesis
Regulates: positively regulates lymphangiogenesis
